ARL2BP (Homo sapiens): relations recorded in curated interaction databases

ARL2BP interacts with ABHD10 (DIP) [PMID 26455799]; AIFM1 (DIP) [PMID 26455799]; APAF1 (BioGRID) [PMID 33961781]; ARL2 (IntAct/DIP/BioGRID/HPRD) [PMID 10488091, 11809823, 19368893, 21988832, 25416956, 25502805 and 5 more]; ARL3 (IntAct/DIP/BioGRID/HPRD) [PMID 11303027, 26455799, 27173435, 32296183, 33961781]; ATE1 (BioGRID) [PMID 33961781]; ATF1 (BioGRID) [PMID 33961781]; BAG6 (IntAct) [PMID 32814053]; BANP (BioGRID) [PMID 33961781]; CAMK2D (IntAct/BioGRID) [PMID 21988832]; CFAP20 (IntAct/BioGRID) [PMID 27173435, 28514442, 32296183, 33961781, 35271311]; CFAP36 (DIP) [PMID 26455799]; DCAF10 (BioGRID) [PMID 33961781]; DNAAF9 (DIP) [PMID 26455799]; ECPAS (BioGRID) [PMID 33961781]; ELAVL1 (BioGRID) [PMID 19322201]; ELF1 (BioGRID) [PMID 33961781]; ELF2 (BioGRID) [PMID 33961781]; FAM210B (BioGRID) [PMID 33961781]; FAS (BioGRID) [PMID 34917906]; FGFR3 (IntAct) [PMID 32814053]; FSD1 (IntAct/BioGRID) [PMID 26186194, 28514442, 33961781]; GNPAT (BioGRID) [PMID 33961781]; GSN (IntAct) [PMID 32814053]; HMCES (BioGRID) [PMID 33961781].
ARL2BP interacts with HNRNPLL (BioGRID) [PMID 33961781]; KLF11 (IntAct) [PMID 32814053]; MGARP (BioGRID) [PMID 31536960]; MOV10 (BioGRID) [PMID 22658674]; MPP3 (IntAct/BioGRID) [PMID 21988832]; NXF1 (BioGRID) [PMID 22658674]; PCBP3 (BioGRID) [PMID 33961781]; PCK1 (BioGRID) [PMID 33961781]; PDE6D (DIP) [PMID 26455799]; PFKFB4 (BioGRID) [PMID 33961781]; PNKD (IntAct/BioGRID) [PMID 26186194, 28514442]; POGK (BioGRID) [PMID 33961781]; PPP2R5A (BioGRID) [PMID 33961781]; PPP2R5B (BioGRID) [PMID 33961781]; PSMD10 (BioGRID) [PMID 33961781]; RAC1 (IntAct/BioGRID) [PMID 20936779]; RPL23 (DIP) [PMID 26455799]; RPS27A (DIP) [PMID 26455799]; SELENON (BioGRID) [PMID 33961781]; SETX (BioGRID) [PMID 33961781]; SHMT2 (BioGRID) [PMID 22658674]; SLC25A4 (HPRD) [PMID 11809823]; SPINDOC (BioGRID) [PMID 33961781]; TCEAL1 (BioGRID) [PMID 33961781]; TCP1 (IntAct) [PMID 32814053].
ARL2BP interacts with TMPRSS13 (BioGRID) [PMID 33961781]; TTF2 (BioGRID) [PMID 33961781]; UBA52 (DIP) [PMID 26455799]; UBB (DIP/BioGRID) [PMID 26455799, 33961781]; UBC (DIP) [PMID 26455799]; UNC119 (DIP) [PMID 26455799]; UNC119B (DIP) [PMID 26455799]; USP11 (BioGRID) [PMID 33961781]; YWHAB (DIP/BioGRID) [PMID 26455799, 35271311]; YWHAE (BioGRID) [PMID 35271311]; YWHAG (DIP) [PMID 26455799]; YWHAH (DIP) [PMID 26455799]; YWHAQ (DIP/BioGRID) [PMID 26455799, 35271311]; YWHAZ (DIP/BioGRID) [PMID 26455799, 35271311].